Organism: Homo sapiens
Source: ChEA3 tissue library, cervix
Content: genes co-expressed with the factor in samples of this tissue

Co-expressed genes (300):
ZSCAN23, LPAR1, DKK3, SRPX, ZNF491, NR0B1, EVC2, PKIA, LCA5, SGCB, RND3, PCDHGB5, EIF4A2P1, MIMS2, PCDHGA7, SRPX2, TWSG1, AK3, ZNF606, CDH20, ZNF436, TMX4, ANTXR2, TCAF1, PCDHGA11,
RAB9B, SYT1, HS3ST3A1, TSPYL5, GAS2, PRXL2A, H2BW2, PCDHGB3, CCDC8, PRKG2, RAB23, FNDC4, CYYR1, EEA1, TPST1, SFRP1, UBE2E3, PCDHGB4, SERINC1, PDGFC, TRAM1L1, ACVR1C, CDH13, BMPR2, SLC2A12,
F2R, KIF3C, MMP14, TPT1, CORO2B, LL0XNC01-240C2.1, PTGFR, ATP5PBP5, SLC27A6, GTF2IP4, PCDHGB7, SCARB2, MYO1D, LRRC66, CNTNAP3P1, GPRASP2, ADH5, MAP4K5, CCIN, TMEM200A, CCNG2, EHD3, CNN3, PTGDR, MAGEH1,
CTSO, CALD1, RP11-798K23.5, TMSB15A, TCEAL2, CLDN11, PDPN, DZIP1, RET, PCDHGC3, MAP10, DEPP1, RIN2, AC009237.11, LL0XNC01-116E7.1, RNF146, TENM4, MSANTD3-TMEFF1, PTPN13, KCND2, FAP, SEMA3C, PCDHGA2, CDO1, SEPTIN11,
RNF11, KLHL4, ZMYND11, NIPAL2, RFX8, KCNK2, PCDHGA4, FAM162B, ZNF454, FAM114A1, GPR161, DOK5, ARMCX1, HEPH, MAPK10, PCDHA3, MMP16, WWTR1, HFM1, PAMR1, C12orf75, MAP1A, CCDC178, ZNF354C, OSBPL8,
ITM2B, MMP2, PLPP4, PCDHGA3, SMIM43, GPR176, STON1, HOXD12, PPP3CB, PTPRA, CCDC184, PCDHB3, MTCL3, RNF144A, CNRIP1, UBE2D3P3, DNAI3, LUM, MAGED4, PCDHGA12, VAT1L, LOC100421166, PRDM8, CTSK, TRPC1,
PCDHA2, CDC50A, DCN, RCBTB1, PKD2, EPS8, SNX9, CYBRD1, DKK1, RP11-137N23.1, EDNRA, OLFML3, BRINP1, HOXD13, PKIG, CTHRC1, RBMXP4, PCDHA7, TBC1D3E, S1PR1, TMEM87B, NDN, EMILIN1, IL13RA2, TCEAL7,
RP11-703I16.3, ZC2HC1A, SPHKAP, METTL24, PRRX1, LRCH2, MICU3, SPON2, RGS7, C14orf132, TMEM35A, COL24A1, GNA14, PTN, WNT2, ADRA1D, CLIC4, PCDHGB2, BEX4, PCDH18, ANGPTL2, C1S, COL14A1, GPX8, ZNF879,
WBP1L, SGIP1, SPATA18, TMEM132D, SELENOP, PCDHB6, PCDHA6, ZBTB38, GNG8, TMEFF1, MAP4K4, AKAP19, RSPO1, CPXM1, MAP6, PDGFD, MAGED4B, SLC26A10P, DYNC1I2, PURG, ARMCX3, LHFPL6, SLC40A1, SCPEP1, C8orf48,
KIDINS220, PCDHB5, TMEM215, PTGES3P1, LRRC17, ZNF287, ESM1, PRKAR1A, NLGN1, SEPTIN2, SPOCK1, SNAP91, PROS1, PRR16, AMIGO2, ARL1, CGGBP1, PNMA8B, DPP4, NTM, DCAF12L2, CEMIP, CASP12, PTPN21, PDGFRA,
KRTAP1-5, PLEKHA4, DPYSL3, MDFIC, ACSS3, SPART, CROT, POMC, MAN1A1, RP13-565O16.2, GPC6, KCTD8, ABCA6, ZFP28, MDK, C19orf18, GTF2A1L, COG6, ITGAV, TP53I3, CYP39A1, MGP, CSRNP3, MFAP4, ZNF502,
MOXD1, FAM171A1, SLC66A1LP, LRRN1, RBM24, POLR2M, STMN2, CATSPERT, WT1, NEFM, FAM131B, IL33, TSHZ3, RXFP1, MMP3, EDA2R, NOL4, LTBP2, BBS7, TMEM117, COL1A2, TLE1, C1R, SMARCE1, NR2F2

Transcription factor: ZNF214 (zinc finger protein 214)
